microRNA set: GO0006259 dna metabolic process
Species: Mus musculus
Database: miEAA, miRWalk GO mature

microRNAs (3):
mmu-miR-149-5p, mmu-miR-181a-5p, mmu-miR-425-5p
